Organism: Saccharomyces cerevisiae S288C
Source: Gene Ontology annotations
Aspect: molecular function
Evidence codes: IDA direct assay

Genes annotated directly (1):
- GCN5 (histone acetyltransferase GCN5): enables, IDA PMID:20126658

GO term: histone H4K12ac reader activity
A histone reader that recognizes a histone H4 acetylated at lysine 12.
Identifier: GO:0140011
Parent terms: is a histone H4 reader activity
